Disease: neutropenia
Species: Rattus norvegicus
Database: Alliance of Genome Resources disease annotations
Description: A decrease in the number of NEUTROPHILS found in the blood.
Identifier: DOID:1227
Synonyms: DECREASED TOTAL NEUTROPHIL COUNT; neutropenias
Parent terms: is a agranulocytosis
Child terms with annotated genes: severe congenital neutropenia (15); poikiloderma with neutropenia (1); 3-methylglutaconic aciduria type 7 (1); X-linked dyserythropoietic anemia (1); cyclic hematopoiesis (1); WHIM Syndrome (1)
Evidence codes: IAGP association of genotype and phenotype; IDA direct assay; IEA electronic annotation; IMP mutant phenotype

Associated genes (52):
- Abcb1a (ATP binding cassette subfamily B member 1A): implicated via orthology, IEA based on ABCB1 (Hsa)
- Abcb1b (ATP-binding cassette, sub-family B member 1B): implicated via orthology, IEA based on ABCB1 (Hsa)
- Abcc2 (ATP binding cassette subfamily C member 2): implicated via orthology, IEA based on ABCC2 (Hsa)
- Ace (angiotensin I converting enzyme): implicated via orthology, IEA based on ACE (Hsa)
- Ap3b1 (adaptor related protein complex 3 subunit beta 1): implicated via orthology, IEA based on AP3B1 (Hsa)
- C5 (complement C5): implicated, IDA PMID:10188960 | implicated via orthology, IEA based on C5 (Hsa)
- C5ar1 (complement C5a receptor 1): implicated, IDA PMID:10516626
- Ccl12 (C-C motif chemokine ligand 12): marker via orthology, IEA based on CCL2 (Hsa)
- Ccl2 (C-C motif chemokine ligand 2): marker via orthology, IEA based on CCL2 (Hsa)
- Csf2 (colony stimulating factor 2): implicated via orthology, IEA based on CSF2 (Hsa)
- Csf3 (colony stimulating factor 3): implicated via orthology, IEA based on CSF3 (Hsa)
- Csf3r (colony stimulating factor 3 receptor): implicated via orthology, IEA based on csf3r (Dre)
- Cyp2c12 (cytochrome P450, family 2, subfamily c, polypeptide 12): implicated via orthology, IEA based on CYP2C8 (Hsa)
- Cyp2c13 (cytochrome P450, family 2, subfamily c, polypeptide 13): implicated via orthology, IEA based on CYP2C8 (Hsa)
- Cyp2c6 (cytochrome P450, family 2, subfamily C, polypeptide 6): implicated via orthology, IEA based on CYP2C8 (Hsa)
- Cyp2c66 (cytochrome P450, family 2, subfamily c, polypeptide 66): implicated via orthology, IEA based on CYP2C8 (Hsa)
- Cyp2c7 (cytochrome P450, family 2, subfamily c, polypeptide 7): implicated via orthology, IEA based on CYP2C8 (Hsa)
- Cyp2c79 (cytochrome P450, family 2, subfamily c, polypeptide 79): implicated via orthology, IEA based on CYP2C8 (Hsa)
- Cyp3a2 (cytochrome P450, family 3, subfamily a, polypeptide 2): implicated via orthology, IEA based on CYP3A5 (Hsa)
- Cyp3a23-3a1 (cytochrome P450, family 3, subfamily a, polypeptide 23-polypeptide 1): implicated via orthology, IEA based on CYP3A5 (Hsa)
- Cyp3a9 (cytochrome P450, family 3, subfamily a, polypeptide 9): implicated via orthology, IEA based on CYP3A5 (Hsa)
- Dpyd (dihydropyrimidine dehydrogenase): implicated via orthology, IEA based on DPYD (Hsa)
- Ercc1 (ERCC excision repair 1, endonuclease non-catalytic subunit): implicated via orthology, IEA based on ERCC1 (Hsa)
- Ercc2 (ERCC excision repair 2, TFIIH core complex helicase subunit): implicated via orthology, IEA based on ERCC2 (Hsa)
- Ercc6 (ERCC excision repair 6, chromatin remodeling factor): implicated via orthology, IEA based on ERCC6 (Hsa)
- Fcgr2a (Fc gamma receptor 2A): implicated via orthology, IEA based on FCGR2A (Hsa)
- Fcgr2al1 (Fc gamma receptor 2A like 1): implicated via orthology, IEA based on FCGR2A (Hsa)
- Fcgr3a (Fc gamma receptor 3A): implicated via orthology, IEA based on FCGR3A (Hsa)
- Gfi1 (growth factor independent 1 transcriptional repressor): implicated via orthology, IEA based on GFI1 (Hsa)
- Gstp1 (glutathione S-transferase pi 1): implicated via orthology, IEA based on GSTP1 (Hsa)
- Gstt1 (glutathione S-transferase theta 1): implicated via orthology, IEA based on GSTT1 (Hsa)
- Il1a (interleukin 1 alpha): marker via orthology, IEA based on IL1A (Hsa)
- Itgam (integrin subunit alpha M): implicated, IMP PMID:8835801
- Itpa (inosine triphosphatase): implicated via orthology, IEA based on ITPA (Hsa)
- Mbl2 (mannose binding lectin 2): implicated via orthology, IEA based on MBL2 (Hsa)
- Mdm2 (MDM2 proto-oncogene): implicated via orthology, IEA based on MDM2 (Hsa)
- Mki67 (marker of proliferation Ki-67): marker via orthology, IEA based on MKI67 (Hsa)
- Nudt15 (nudix hydrolase 15): implicated via orthology, IEA based on Nudt15 (Mmu)
- Pold1 (DNA polymerase delta 1, catalytic subunit): implicated via orthology, IEA based on POLD1 (Hsa)
- Ptafr (platelet-activating factor receptor): implicated, IMP PMID:3011900
- RT1-B (RT1 class II, locus B): implicated via orthology, IEA based on HLA-DQB1 (Hsa)
- RT1-Bb (RT1 class II, locus Bb): implicated via orthology, IEA based on HLA-DQB1 (Hsa)
- Slco1b2 (solute carrier organic anion transporter family member 1B2): implicated via orthology, IEA based on SLCO1B3 (Hsa)
- Sod2 (superoxide dismutase 2): implicated via orthology, IEA based on SOD2 (Hsa)
- Srp54a (signal recognition particle 54A): implicated via orthology, IEA based on srp54 (Dre)
- Stat2 (signal transducer and activator of transcription 2): implicated via orthology, IEA based on STAT2 (Hsa)
- Stat3 (signal transducer and activator of transcription 3): implicated, IAGP PMID:22591296
- Tert (telomerase reverse transcriptase): implicated via orthology, IEA based on TERT (Hsa)
- Tnf (tumor necrosis factor): implicated via orthology, IEA based on TNF (Hsa)
- Tp53 (tumor protein p53): implicated via orthology, IEA based on TP53 (Hsa)
- Ugt1a1 (UDP glucuronosyltransferase family 1 member A1): implicated via orthology, IEA based on UGT1A1 (Hsa)
- Wdr1 (WD repeat domain 1): implicated via orthology, IEA based on WDR1 (Hsa)

Further genes annotated to more specific terms (15):
Usb1 Vps45 Dbf4 Jagn1 Cxcr2 Sec61a1 Elane Gata1 Cxcr4 G6pc3 Copz1 Hax1 Was Clpb Srp68
